TE-5
Homo sapiens, Enrichr library DepMap WG CRISPR Screens Broad CellLines 2019

Set type: genes whose CRISPR knockout reduces the fitness of a cancer cell line
Resource: https://depmap.org/

Genes (367):
ABHD17A, ACACA, ACLY, ACTR5, ADAP2, ADAR, ADAT3, ADGRG1, ADNP, AGO1, AIF1, AK1, ALG12, ALG8, AMD1, ANKRD52, API5, ARF1, ARHGEF7, ARID2, ARMC6, ARRDC2, ASF1B, ATG2A, ATIC,
ATMIN, ATP5MG, ATP5PB, ATP5PO, ATP6V0A1, ATP6V0E1, ATXN10, BAK1, BOLA2, BRAT1, BTF3, C16orf86, C3orf38, CA5A, CACNA1A, CAMLG, CAND1, CARM1, CARS2, CCDC12, CCDC144A, CCM2, CCNC, CCND2, CCP110,
CDX2, CEACAM16, CEP135, CEP55, CERCAM, CKAP2L, CLK2, CMIP, CNP, COA3, COA6, COG6, COQ5, COQ7, COX11, COX19, COX4I1, CPAMD8, CS, CSDE1, CST3, CTNNA1, CTNND1, CTU1, CYB561D1,
CYB5B, DARS2, DCPS, DDRGK1, DERL2, DGCR8, DLG4, DLG5, DMKN, DNAJB6, DNMT1, DOLPP1, DPH5, DPM3, DPPA5, DPY30, DUSP11, EAF1, EAPP, EFR3A, EHBP1L1, EIF4ENIF1, ELOF1, ERBB2, ERCC4,
ESPN, ESRRA, EXT1, FAM120A2P, FANCF, FANCI, FANCL, FASN, FCHO2, FECH, FIBP, FIS1, FLII, FLT3, FOSL1, FOXK1, FOXL2, FTH1, GATB, GATC, GFPT1, GGNBP2, GIGYF1, GNG2, GNPNAT1,
GOLGA8N, GPATCH1, GPI, GPR137C, GPR179, GPR61, GPRIN2, GSC2, GSTM3, GTF2H2, GTSE1, H4C12, HCRTR1, HEATR3, HM13, HNRNPA1, HNRNPUL2, HSPA13, HSPA1A, IBA57, IGFBP3, IGSF3, ILK, INO80B, IPO5,
ITGAV, ITGB1, JUNB, KCNA10, KCNC4, KCND3, KCNJ4, KCNK4, KDSR, KIAA1143, KIF18B, KIF20A, KIF22, KIF2C, KNTC1, KPNA6, KRT17, KRT18, KRT31, LARP1, LIG3, LIMS1, LIN54, LRCH4, LRWD1,
LSM10, LST1, LTBP3, MALSU1, MEAF6, MED24, MOGAT3, MOGS, MPHOSPH8, MRM2, MRPL23, MRPL44, MRPL46, MRPL48, MRPS18C, MRPS30, MSL1, MSRB1, MTRNR2L1, MYO18A, NAGLU, NAT16, NBPF6, NDUFAF7, NDUFC2,
NEMF, NISCH, NODAL, NPC1L1, NSD1, NSUN4, NUFIP1, NUP50, ODAD1, OGFR, OR10V1, OR4N2, OR7G2, OST4, OTX1, OVGP1, P2RX3, PAICS, PAK2, PARN, PCED1B, PCIF1, PDCD6IP, PDE1C, PDS5A,
PEF1, PEX1, PEX11B, PGLS, PGPEP1, PHKG1, PIGH, PITPNM1, PLPPR5, PNRC2, POC1A, POLG, PPME1, PPP6R3, PROCA1, PRODH2, PRX, PSPC1, PSRC1, PTDSS1, PTPN1, PYURF, QRICH1, RAB10, RAD1,
RAP1A, RASD2, RBM12B, RBM15, RBM34, REEP1, REXO2, RGPD2, RHEB, RHOF, RNASEH2A, RNH1, RPIA, RPUSD3, RPUSD4, RRAGA, RSU1, RTN4RL2, SAP130, SCAF4, SCO1, SCO2, SCYL1, SELENOH, SEZ6,
SFR1, SGPP1, SHLD1, SIPA1, SLBP, SLC25A1, SLC2A1, SLC30A9, SLC33A1, SLC35G6, SLC39A10, SLC39A5, SLC3A2, SLC7A1, SMARCA4, SMCR8, SMIM7, SNAI2, SNRPA, SNRPB2, SOX15, SPINT2, SRD5A3, SREBF1, SSB,
STAMBP, STN1, STT3B, STUB1, SYNPO2L, SYT15, TAF12, TAF1A, TAF3, TAF6L, TASOR2, TBP, TEAD3, TEAD4, TECR, TEF, TEFM, TFAP4, TFB1M, TIMM17A, TIPRL, TM2D2, TM7SF2, TMED10, TMED9,
TMEM242, TNS3, TP53BP1, TP53I13, TRIP6, TRIR, TRIT1, TRMT10C, TRMT6, TRNAU1AP, TRNP1, TSC22D2, TUBA3D, TXN2, UBE2C, UFSP2, UGP2, UQCC2, UQCR10, USP17L5, VPS36, VPS37C, WARS2, WDR54, WDR83,
WDR88, WRAP53, WWTR1, XRCC1, XRCC4, YPEL1, YPEL3, YWHAZ, ZC3H10, ZC3H13, ZC3HC1, ZNF133, ZNF511, ZNF593, ZNF658, ZPBP2, ZSCAN25
